Organism: Homo sapiens
Source: Enrichr library ARCHS4 TFs Coexp
Set type: genes whose expression correlates most with the named gene across public RNA-seq samples
Resource: http://amp.pharm.mssm.edu/archs4

Genes (299):
AC004987.9, AC074367.1, AC108868.3, ADAM1A, AGAP13P, AGAP4, AGAP5, AGO4, AHSA2P, AKAP13, AKAP3, AKAP4, AKNA, AKNAD1, ALMS1, ANKRD44, ANTXRL, AP000347.2, AP000769.1, APAF1, ARHGEF7, ATAD2B, ATM, ATP1A2, ATXN7,
BAZ2B, BLTP1, BNIP3P10, BPIFA3, BTAF1, BTN3A1, C11orf42, C16orf78, C21orf140, C2orf78, C3orf22, C3orf70, CABS1, CALCOCO1, CALR3, CAPZA3, CCDC197, CCDC54, CCNL2, CELF2, CFLAR, CHD2, CHSY1, CLK1, CLK3,
CPAP, CRMP1, CST13P, CTA-246H3.8, CTAGE1, CTD-2008P7.6, CWC25, CXorf51B, CYTH1, DCAF12, DCDC2C, DDX17, DDX3X, DDX5, DGKA, DNAH1, DNHD1, DOCK8, DUSP21, EFHC1, EP300, FAAP20, FAM153A, FAM187B, FAN1,
FBXO11, FBXO39, FNBP4, GALNT18, GALNTL5, GFRA2, GIGYF2, GOLGA2P11, GOLGA6A, GOLGA8B, GOLGA8F, GOLGA8G, GOLGA8H, GTF2F2P1, GTF2IP12, GTF2IP20, GTSF1L, GVINP1, HERC1, HMBOX1, HMGB4, HP1BP3, HSFY1, HSFY1P1, HSFY2,
INTS3, INTS6, IQGAP2, KAT6A, KDM5D, KIF21B, KIF2B, LCOR, LENG8, LINC01347, LMBR1L, LRCH4, LRRC37A11P, LRRC37A16P, LRRC37A17P, LRRC37A2, LRRC37A3, LRRC37A4P, LRRC37A6P, LRRC37A9P, LRRC74A, LRTM3, LUC7L, MACF1, MAP3K3,
MAPK10, MARF1, MBD5, MCTP2, MDM4, MS4A14, MTNR1B, MUM1, MYCBP2, MYT1L, N4BP2L2, NAIP, NKAIN2, NLRP1, NPIPA1, NPIPB4, NPIPB5, NPIPB6, NPIPB7, NR2C2, NSD3, NSUN4, NSUN5P1, ODF1, OGA,
OGT, OR11K1P, OR2H1, OSBPL2, PARGP1, PARP15, PCDH19, PCGF3, PCNX1, PHF12, PHF21A, PHIP, PLEKHM1P1, POLR1HASP, POLR2J2, POTED, POU6F1, PPP1R2C, PRKCA, PRM1, PRM2, PRMT2, PRSS37, PRSS51, PRSS58,
PUM2, RAB11FIP1P1, RAD21L1, RASSF2, RBL2, RBM33, RBM6, RCBTB2, RGPD8, RIPOR2, RNASE11, RNASEH1P2, RNF133, RNF148, RP11-1109M24.13, RP11-124L9.2, RP11-12A20.6, RP11-1379J22.7, RP11-173A8.2, RP11-206L10.2, RP11-244K5.6, RP11-266L9.3, RP11-274B21.2, RP11-366M4.11, RP11-384K6.6,
RP11-403F21.4, RP11-524C21.1, RP11-526D8.7, RP11-527L4.9, RP11-632K20.6, RP11-697N18.3, RP11-726G1.1, RP11-798K23.3, RP11-848G14.5, RP11-98J23.1, RP13-254B10.1, RP5-860F19.8, RPL21P32, SEPTIN4, SETD2, SIRAL2, SLC35E2B, SLC41A3, SMARCC2, SMCHD1, SMG1, SNRK, SORL1, SOX30, SPANXN5,
SPATA12, SPATA31A3, SPATA31C1, SPATA31C2, SPATA31D1, SPATA31D3, SPATA31D4, SPATA31D5P, SPATA31F1, SPATA31F2P, SPG11, SPPL2C, SPTLC1P1, SRRM2, SRSF4, SRSF5, SSH2, SSUH2, STAG3, STARD6, STARD9, STX7, SUN1, SYNE3, TBC1D26,
TBC1D28, TBC1D3D, TBC1D3F, TBC1D3G, TBC1D3H, TBC1D3L, TCF4, TEX35, TEX55, THAP12P9, TLE4, TMCO2, TMEM31, TMPPE, TP53BP1, TPPP2, TPRKBP2, TRIM42, TRMT5, TTC3, TTLL3, TUBGCP6, TULP4, TUT4, TUT7,
TXNDC2, TXNIP, U51561.1, UACA, UBN2, UBQLNL, UBR2, UBXN7, USP3, USP6, VPS13B, VPS13C, WASH5P, WWC3, ZDHHC17, ZFC3H1, ZNF224, ZNF264, ZNF33B, ZNF37BP, ZNF506, ZNF621, ZNFX1, ZZEF1

Gene list: RBM5 human tf ARCHS4 coexpression
